Organism: Homo sapiens
Source: miEAA, miRPathDB GO Biological process mature

microRNAs (1):
- hsa-miR-1246

microRNA set: maintenance of DNA repeat elements
